Regulator: Tox3 (TOX high mobility group box family member 3)
Species: Mus musculus
Database: RegNetwork

Targets (10):
Asb15, Cers2, Creb1, Dnmt1, Fos, Gtf3c1, Nkx6-2, Phf2, Sox6, Zdhhc15
